Organism: Homo sapiens
Source: miEAA, NPInter mature

microRNAs (11):
hsa-miR-4251, hsa-miR-627-5p, hsa-miR-495-3p, hsa-miR-206, hsa-miR-589-3p, hsa-miR-1-3p, hsa-miR-613, hsa-miR-3142, hsa-miR-1253, hsa-miR-539-5p, hsa-miR-4329

microRNA set: ZSCAN12
